Organism: Homo sapiens
Source: Enrichr library ARCHS4 TFs Coexp
Set type: genes whose expression correlates most with the named gene across public RNA-seq samples
Resource: http://amp.pharm.mssm.edu/archs4

Genes (299):
ABCE1, ACLY, ADGRL2, ADH5, AGPAT5, AGTPBP1, AKIRIN1, ANAPC1, ANOS1, API5, ARHGAP11A, ARHGAP19, ARL5B, ARMCX2, ATF7IP, ATXN10, AZIN1, BCAT1, BTF3L4, BUB1, BUB1B, BZW1, C13orf42, CAND1, CBX3,
CBX5, CCDC117, CCNA2, CCNG1, CCNJ, CCT2, CCT3, CCT4, CCT5, CCT6A, CCT8, CD24, CDC25A, CEBPZ, CECR2, CHD4, CHD8, CHEK1, CKAP5, CNOT1, CPSF6, CRIPTO, CSDE1, CSE1L, CSNK2A1,
CTNNB1, DBN1, DCP2, DDX3X, DEK, DEPDC1, DEPDC1B, DESI2, DHX15, DHX9, DLGAP5, DNAAF2, DNMT3B, ECT2, EIF1AX, EIF3A, EIF4B, EIF4G2, ELMOD2, EPB41L5, EXOC5, FAM169A, FBN3, FNBP1L, FUBP1,
FXR1, FZD3, FZD7, G3BP1, G3BP2, GDI2, GINS1, GJA1, GMPS, GTF2I, GTF2IP4, GULP1, HACD3, HAUS6, HDAC2, HEATR1, HMGB1, HMGB3, HMGCR, HMGN1, HNRNPA1, HNRNPA2B1, HNRNPA3, HNRNPC, HNRNPD,
HNRNPDL, HNRNPK, HNRNPM, HNRNPR, HNRNPU, HSD17B4, HSP90AB1, HSPA9, HSPD1, HTATSF1, IARS1, IGF2BP1, IGF2BP3, ILF2, ILF3, IPO5, IPO7, IREB2, JADE3, JARID2, KDM1A, KDM5B, KHDRBS1, KIF11, KIF5B,
KLHL23, KLHL7, KPNB1, L1TD1, LAPTM4B, LARS1, LDHB, LIN28A, LMNB1, LRPPRC, LRRN1, LSM14A, LYPLA1, MACROH2A2, MAD2L1, MAPK6, MBIP, MCM4, MCM6, METAP2, MIB1, MRPL3, MSH2, MSH6, MTREX,
MTRNR2L12, MYH10, NAA50, NAE1, NAP1L1, NASP, NCAPG, NCAPG2, NCBP1, NDC1, NIPA2, NIPSNAP1, NLGN4X, NLN, NONO, NPM1, NRAS, NSD1, NUCKS1, NUCLEOLIN, NUDT11, NUDT21, NUP133, NUP205, NUP54,
OLA1, OPA1, PAICS, PARP1, PGAM1, PHC1, PLAA, PLEKHA8, PLS3, PODXL, POLR2B, POLR3G, POU5F1, PPAT, PPP1CC, PPP2CA, PPP4R2, PRKCI, PRKDC, PRMT3, PRPF40A, PRR14L, PSAT1, PSIP1, PSPC1,
PTGES3, PUS7, QSER1, RAD21, RAN, RANBP2, RBM12, RBM12B, RBMX, RBPMS2, RCC2, RCN2, RCOR2, RIF1, RPRD1A, RRP1B, SACS, SAE1, SAFB, SALL2, SALL4, SEMA6A, SEPHS1, SEPTIN2, SERBP1,
SFPQ, SFRP2, SINHCAF, SLC16A1, SLC25A13, SLC39A10, SLC7A3, SMARCAD1, SMARCC1, SMC3, SMC4, SP3, SQLE, SRP9, SRSF1, SRSF10, SSB, SSRP1, ST13, STK26, SUB1, SUMO2, SUPT16H, SYNCRIP, TARDBP,
TARS1, TCEA1, TCP1, TEAD2, TET1, TIA1, TIMELESS, TMEFF1, TMPO, TNPO1, TNPO3, TOMM20, TOPBP1, TPR, TPX2, TRIM24, TRIM71, TUBB, TUBB3, TXLNG, UBA2, UBQLN1, UBR5, UBXN7, UNG,
USO1, USP1, USP44, VANGL2, VCP, VRTN, WAPL, WDHD1, XPO1, XPO5, XPOT, XRCC5, XRCC6, YES1, YME1L1, YWHAE, YWHAQ, ZFR, ZIC3, ZMYM4, ZNF146, ZNF730, ZNF770, ZSCAN10

Set: SMARCA5 human tf ARCHS4 coexpression
